Signature: Leukemia_Achiron07_55genes
Species: Homo sapiens
Database: GeneSigDB
Description: Table 2 Apoptosis-related genes operating in acute MS relapse 1=overexpressed; -1=downexpressed
Tissue: Leukemia
Study organism: Human
Platform: affy_U133A_2
Source paper: PMID 17804543, Table21

Genes (50):
- RNF7 (ring finger protein 7)
- PDCD5 (programmed cell death 5)
- BAX (BCL2 associated X, apoptosis regulator)
- RAD21 (RAD21 cohesin complex component)
- BAG5 (BAG cochaperone 5)
- API5 (apoptosis inhibitor 5)
- STK17A (serine/threonine kinase 17a)
- CASP8 (caspase 8)
- AKT1 (AKT serine/threonine kinase 1)
- NAIP (NLR family apoptosis inhibitory protein)
- HTRA2 (HtrA serine peptidase 2)
- MAPK8IP2 (mitogen-activated protein kinase 8 interacting protein 2)
- FCMR (Fc mu receptor)
- SGPL1 (sphingosine-1-phosphate lyase 1)
- DAPK3 (death associated protein kinase 3)
- BNIP3 (BCL2 interacting protein 3)
- DEDD (death effector domain containing)
- CUL2 (cullin 2)
- PSEN2 (presenilin 2)
- CD3E (CD3 epsilon subunit of T-cell receptor complex)
- CASP2 (caspase 2)
- EBAG9 (estrogen receptor binding site associated antigen 9)
- CASP6 (caspase 6)
- CASP1 (caspase 1)
- MAP3K7 (mitogen-activated protein kinase kinase kinase 7)
- AXIN1 (axin 1)
- TAOK2 (TAO kinase 2)
- SIRT1 (sirtuin 1)
- CASP8AP2 (caspase 8 associated protein 2)
- XIAP (X-linked inhibitor of apoptosis)
- CASP10 (caspase 10)
- PRKAA1 (protein kinase AMP-activated catalytic subunit alpha 1)
- ELMO2 (engulfment and cell motility 2)
- PDCD2 (programmed cell death 2)
- BAD (BCL2 associated agonist of cell death)
- BCLAF1 (BCL2 associated transcription factor 1)
- PLAGL1 (PLAG1 like zinc finger 1)
- BCL2L13 (BCL2 like 13)
- PDCD4 (programmed cell death 4)
- BCL2 (BCL2 apoptosis regulator)
- TGFB1 (transforming growth factor beta 1)
- RELA (RELA proto-oncogene, NF-kB subunit)
- TAX1BP1 (Tax1 binding protein 1)
- RTN4 (reticulon 4)
- NOTCH2 (notch receptor 2)
- APAF1 (apoptotic peptidase activating factor 1)
- SMNDC1 (survival motor neuron domain containing 1)
- C1D (C1D nuclear receptor corepressor)
- UBE4B (ubiquitination factor E4B)
- HNRNPU (heterogeneous nuclear ribonucleoprotein U)
